# DENR

Organism: Homo sapiens
Source: miEAA, NPInter mature

microRNAs (25):
- hsa-miR-561-3p
- hsa-miR-548a-3p
- hsa-miR-1264
- hsa-miR-877-3p
- hsa-miR-15b-5p
- hsa-miR-376c-3p
- hsa-miR-4263
- hsa-miR-3120-3p
- hsa-miR-182-3p
- hsa-miR-615-3p
- hsa-miR-548f-3p
- hsa-miR-576-3p
- hsa-miR-221-3p
- hsa-miR-891b
- hsa-miR-548e-3p
- hsa-miR-548g-3p
- hsa-miR-23b-3p
- hsa-miR-21-3p
- hsa-miR-508-3p
- hsa-miR-125b-2-3p
- hsa-miR-23a-3p
- hsa-miR-106b-3p
- hsa-miR-548t-5p
- hsa-miR-3065-3p
- hsa-miR-425-5p
